Organism: Homo sapiens
Source: Harmonizome dataset HMDB Metabolites of Enzymes
Set type: metabolite
Association: protein-metabolite associations by manual literature curation
Measurement: association by literature curation

Genes (34):
- APOA1 (apolipoprotein A1)
- APOA4 (apolipoprotein A4)
- APOA5 (apolipoprotein A5)
- APOB (apolipoprotein B)
- APOC3 (apolipoprotein C3)
- APOE (apolipoprotein E)
- CD36 (CD36 molecule (CD36 blood group))
- CEL (carboxyl ester lipase)
- CES1 (carboxylesterase 1)
- CETP (cholesteryl ester transfer protein)
- CPT1A (carnitine palmitoyltransferase 1A)
- CPT1B (carnitine palmitoyltransferase 1B)
- CPT2 (carnitine palmitoyltransferase 2)
- DGAT1 (diacylglycerol O-acyltransferase 1)
- DGAT2 (diacylglycerol O-acyltransferase 2)
- LIPA (lipase A, lysosomal acid type)
- LIPC (lipase C, hepatic type)
- LIPE (lipase E, hormone sensitive type)
- LIPF (lipase F, gastric type)
- LIPG (lipase G, endothelial type)
- LPL (lipoprotein lipase)
- MGLL (monoglyceride lipase)
- MOGAT1 (monoacylglycerol O-acyltransferase 1)
- MOGAT2 (monoacylglycerol O-acyltransferase 2)
- MOGAT3 (monoacylglycerol O-acyltransferase 3)
- MTTP (microsomal triglyceride transfer protein)
- P4HB (prolyl 4-hydroxylase subunit beta)
- PLB1 (phospholipase B1)
- PNLIP (pancreatic lipase)
- PNLIPRP1 (pancreatic lipase related protein 1)
- PNLIPRP2 (pancreatic lipase related protein 2 (gene/pseudogene))
- PNPLA3 (patatin like domain 3, 1-acylglycerol-3-phosphate O-acyltransferase)
- PNPLA4 (patatin like domain 4, phospholipase and triacylglycerol lipase)
- SLC27A1 (solute carrier family 27 member 1)

Set: TG(14:0/18:4(6Z,9Z,12Z,15Z)/20:3n6)
Link: http://www.hmdb.ca/metabolites/HMDB42799
